Organism: Homo sapiens
Source: Harmonizome dataset PFOCR Pathway Figure Associations 2024
Set type: pathway
Association: protein-pathway associations extracted from figures in published literature
Measurement: association by literature curation

Genes (7):
LTBR CD40 TAC1 TNF LTA FASLG FAS

Gene set: PMC2675004__F1
Crosstalk via the NFKB Signaling System (Pathway Figure Optical Character Recognition, )
Study: PMC2675004
Link: https://pfocr.wikipathways.org/figures/PMC2675004__F1.html
